Cell type: Endothelial cell, Undefined, Renal Clear Cell Carcinoma
Species: Homo sapiens
Database: CellMarker 2.0
Cell Ontology: CL:0000115
Papers: Cell surface profiling using high-throughput flow cytometry: a platform for biomarker discovery and analysis of cellular heterogeneity. PloS one 2014 (PMID 25170899)
Tissue: Undefined
Condition: Renal Clear Cell Carcinoma

Marker genes (15):
- TEK (TEK receptor tyrosine kinase): experiment (PMID 25170899)
- IL3RA (interleukin 3 receptor subunit alpha): reported as CD123; experiment (PMID 25170899)
- FGFR2 (fibroblast growth factor receptor 2): reported as CD332; experiment (PMID 25170899)
- NT5E (5'-nucleotidase ecto): reported as CD73; experiment (PMID 25170899)
- CDH5 (cadherin 5): reported as CD144; experiment (PMID 25170899)
- KDR (kinase insert domain receptor): reported as CD309; experiment (PMID 25170899)
- TSPAN7 (tetraspanin 7): reported as CD231; experiment (PMID 25170899)
- CD77: experiment (PMID 25170899)
- CD66: experiment (PMID 25170899)
- PROCR (protein C receptor): experiment (PMID 25170899)
- INSR (insulin receptor): reported as CD220; experiment (PMID 25170899)
- CEACAM3 (CEA cell adhesion molecule 3): experiment (PMID 25170899)
- BMPR1A (bone morphogenetic protein receptor type 1A): reported as CD292; experiment (PMID 25170899)
- HPC: experiment (PMID 25170899)
- TNFRSF17 (TNF receptor superfamily member 17): reported as CD269; experiment (PMID 25170899)
